CPDS
Homo sapiens, Probes & Drugs

Targets (8):
- HSD17B10 (hydroxysteroid 17-beta dehydrogenase 10): biochemical pActivity 6.55
- CYP2C9 (cytochrome P450 family 2 subfamily C member 9): biochemical pActivity 5.8
- LEF: biochemical pActivity 5.3
- HPGD (15-hydroxyprostaglandin dehydrogenase): biochemical pActivity 5.4
- REP: biochemical pActivity 6.62
- CYP1A2 (cytochrome P450 family 1 subfamily A member 2): biochemical pActivity 5.5
- ALDH1A1 (aldehyde dehydrogenase 1 family member A1): biochemical pActivity 5.35
- CYP2C19 (cytochrome P450 family 2 subfamily C member 19): biochemical pActivity 5.6
